thiol S-methyltransferase activity
Mus musculus, Gene Ontology annotations

Catalysis of the reaction: S-adenosyl-L-methionine + a thiol = S-adenosyl-L-homocysteine + a thioether.

Identifier: GO:0018708
Parent terms: is a S-methyltransferase activity; is a S-adenosylmethionine-dependent methyltransferase activity
Aspect: molecular function
Evidence codes: IBA biological aspect of ancestor; IEA electronic annotation; ISO sequence orthology; ISS sequence or structural similarity

Genes annotated directly (3):
- Tmt1b (thiol methyltransferase 1B): enables, IEA; ISS; IBA; ISO
- Tmt1a3 (thiol methyltransferase 1A3): enables, ISO
- Tmt1a (thiol methyltransferase 1A1): enables, ISO
